# sequence-specific DNA binding, bending

Organism: Escherichia coli K-12
Source: Gene Ontology annotations
Aspect: molecular function
Evidence codes: IDA direct assay; IMP mutant phenotype

The activity of binding selectively and non-covalently to DNA in a sequence-specific manner and distorting the original structure of DNA, typically a straight helix, into a bend, or increasing the bend if the original structure was intrinsically bent due to its sequence.

Genes annotated directly (1):
- fis (DNA-binding transcriptional dual regulator Fis): enables, IMP PMID:9362499

Complexes and other annotated entities (1):
- Integration host factor complex: enables, IDA PMID:29267885

Identifier: GO:0044374
Synonyms: DNA bending involving sequence-specific DNA binding
Parent terms: is a DNA binding, bending; is a sequence-specific double-stranded DNA binding
